Organism: Homo sapiens
Source: Harmonizome dataset DisGeNET Gene-Disease Associations
Set type: disease
Association: gene-disease associations curated from genetic association studies
Measurement: genetic association by data aggregation from genome-wide association and other genetic association studies

Genes (56):
TCTN2, AFP, TUBGCP2, BMP4, DACT1, MTHFD1, FOLH1, TBXT, CASP3, MSX2, SCRIB, LMO4, MTRR, LMNB1, MKS1, GOLGA4, B9D2, TMEM67, WDPCP, HOXD13, B9D1, CC2D2A, FUZ, KIAA0586, WIPI1,
HLA-B, VANGL2, MTHFR, VANGL1, CSPP1, COMT, FOXN1, HOXA10, IRF6, B3GNT1, CEP290, TMEM107, PRKACB, CELSR1, PCMT1, ABO, CCL2, FAP, TMEM216, CECR2, EFNA5, DVL3, RPGRIP1, RPGRIP1L, CEP55,
CXCL6, TRIM36, CUL4B, CASP8, TMEM231, KIF7

Set: Anencephaly
Link: https://www.disgenet.org/browser/0/1/0/C0002902
